microRNA set: vRNP Assembly
Species: Homo sapiens
Database: miEAA, miRPathDB Reactome mature

microRNAs (3):
hsa-miR-219a-2-3p hsa-miR-484 hsa-miR-222-3p
